Relations of Saccharomyces cerevisiae RNR3 in curated interaction databases, through Pathway Commons

RNR3 interacts with CHC1 (IntAct) [PMID 11805837]; LSM2 (IntAct/BioGRID) [PMID 10900456]; MAS1 (IntAct/BioGRID) [PMID 11805837]; RNR1 (IntAct/BioGRID) [PMID 11805837, 16554755]; RNR2 (IntAct) [PMID 16554755]; RNR4 (IntAct) [PMID 16554755]; SML1 (BioGRID) [PMID 11074005]; UGP1 (IntAct) [PMID 11805837].
RNR3 is in a complex with RNR1 (IntAct) [PMID 14681455, 16537479, 16537480]; RNR2 (IntAct) [PMID 14681455, 16537479, 16537480]; RNR4 (IntAct) [PMID 14681455, 16537479, 16537480].